# GO0032403 protein complex binding

Organism: Mus musculus
Source: miEAA, miRWalk GO mature

microRNAs (56):
- mmu-let-7b-5p
- mmu-let-7c-5p
- mmu-miR-101a-3p
- mmu-miR-103-3p
- mmu-miR-106b-5p
- mmu-miR-122-5p
- mmu-miR-124-3p
- mmu-mir-132
- mmu-miR-132-3p
- mmu-miR-134-5p
- mmu-miR-136-5p
- mmu-miR-142a-3p
- mmu-miR-146a-5p
- mmu-miR-149-5p
- mmu-miR-15a-5p
- mmu-miR-16-5p
- mmu-miR-17-5p
- mmu-miR-181a-5p
- mmu-miR-190a-5p
- mmu-miR-195a-5p
- mmu-miR-19b-3p
- mmu-miR-1a-3p
- mmu-miR-200a-3p
- mmu-miR-204-5p
- mmu-miR-212-3p
- mmu-miR-22-3p
- mmu-miR-223-3p
- mmu-miR-24-3p
- mmu-miR-26a-5p
- mmu-miR-291a-3p
- mmu-miR-291b-3p
- mmu-miR-294-3p
- mmu-miR-295-3p
- mmu-miR-297a-5p
- mmu-miR-301b-3p
- mmu-miR-302d-3p
- mmu-miR-30e-5p
- mmu-miR-320-3p
- mmu-miR-324-3p
- mmu-miR-340-5p
- mmu-miR-34b-5p
- mmu-miR-34c-5p
- mmu-miR-362-5p
- mmu-miR-425-5p
- mmu-miR-433-3p
- mmu-miR-449a-5p
- mmu-miR-451a
- mmu-miR-501-3p
- mmu-miR-503-5p
- mmu-miR-541-5p
- mmu-miR-709
- mmu-miR-758-3p
- mmu-miR-7b-5p
- mmu-miR-9-5p
- mmu-miR-93-5p
- mmu-miR-96-5p
